Organism: Homo sapiens
Source: miEAA, NPInter mature

microRNAs (1):
- hsa-miR-331-3p

microRNA set: GGT7
